Gene set: Peripheral type neurofibromatosis
Species: Homo sapiens
Database: Enrichr library Rare Diseases GeneRIF ARCHS4 Predictions
Set type: genes associated with a disease
Resource: https://www.ncbi.nlm.nih.gov/gene/about-generif

Genes (200):
FLII, NONO, SLC4A2, CCAR2, TRIP12, ILF3, DVL3, ECT2, CAPRIN1, CLTC, HNRNPL, PIP5K1A, RACGAP1, SLC7A1, KIF4A, RANGAP1, NUP205, LRPPRC, TRAM2, CDC42BPB, IQGAP3, PRKCSH, ASXL1, ACTN4, INPPL1,
YBX1, GALNT2, TRAF7, MPRIP, FOXM1, GNG12, TRRAP, CDK2, PSMD2, AP2B1, PRPF19, XPO1, ASPM, SENP3, PHF19, SMC4, ABL1, CNOT12, KPNB1, CNOT1, ITGB1, MKI67, TOP2A, NELFB, SHC1,
NCAPD2, CEP55, CHD4, TPM4, KIF2C, UPF1, UBQLN1, CLIC4, SLC39A7, GATAD2A, SUPT6H, P4HB, EEF2, PRPF8, ETF1, INCENP, CALR, PTBP1, NFE2L1, KIRREL1, NSD2, ADAM9, FLNA, CARM1, EIF4G1,
NUP153, SPAG5, FKBP10, CCNA2, SNRNP200, CTNND1, SCAF1, NCAPG, MOGS, SEC61A1, CTNNA1, GCN1, HNRNPUL1, CANX, YKT6, MLEC, INTS1, MYH9, CDC20, AP3D1, EIF4H, LMNB2, ACTN1, WDR1, LARP1,
ATXN2L, GPR107, NACC1, CKAP5, HYOU1, HCFC1, OSMR, APH1A, ARHGAP11A, MYBBP1A, U2AF2, TEAD1, RNF40, POFUT1, DDX42, MYOF, BLTP2, DAG1, KIF23, MYO1C, FUBP3, PSMD3, NOMO1, USP5, CLUH,
PTPA, NOP9, SMPD4, TRIO, SZRD1, LRRC59, EIF3B, XPOT, KHSRP, UBR4, LMNB1, PRKDC, HDLBP, ANKRD52, TM9SF3, UBE3C, TAOK2, PLCB3, KIF11, DDB1, SURF4, HNRNPU, GANAB, ARHGAP35, CRTAP,
ACIN1, IPO7, TRIM28, SSRP1, ZC3H7B, SND1, PRC1, PES1, PDIA4, TPX2, SYDE1, VCP, SMG5, NIBAN2, PLK1, KDM5C, E2F1, KIF20A, KIFC1, FAM120A, ANLN, NDST1, PIEZO1, ZDHHC5, PRRC2A,
ZFP91, FAM168B, NCAPG2, GTF3C1, RAD23B, ATAD2, ICMT, PTPN11, LONP1, LMNA, CAD, HUWE1, SEPTIN9, HDGF, BAG6, ERF, LASP1, CENPB, LAMC1, HIRA, PKM, SERPINH1, DYNC1H1, VARS1, STIP1
